Organism: Homo sapiens
Source: Rat Genome Database disease ontology annotations
Evidence codes: IAGP association of genotype and phenotype

Genes annotated directly (1):
- CEP135 (centrosomal protein 135): IAGP from ClinVar; IAGP from OMIM; IAGP from ClinVar PMID:18414213; 3 more

Disease: primary autosomal recessive microcephaly 8
A primary autosomal recessive microcephaly that has material basis in homozygous or compound heterozygous mutation in the CEP135 gene on chromosome 4q.
Identifier: DOID:0070282
Synonyms: CEP135-RELATED CONDITION; MCPH8
Parent terms: is a autosomal recessive primary microcephaly
